Gene set: HBV genotype C P protein (gene: P)
Species: Homo sapiens
Database: Enrichr library Virus-Host PPI P-HIPSTer 2020
Set type: human proteins that interact, or are predicted to interact, with a virus or viral protein
Resource: http://phipster.org/

Genes (22):
ATM, BRCA1, CDK2, ELAVL1, EP300, ESR1, EZR, FN1, GRB2, GSK3B, NPM1, PKM, SRC, SRPK2, TUBB, VARS1, YWHAB, YWHAE, YWHAG, YWHAH, YWHAQ, YWHAZ
